electron transport chain
Mus musculus, Gene Ontology annotations

A process in which a series of electron carriers operate together to transfer electrons from donors to any of several different terminal electron acceptors.

Identifier: GO:0022900
Parent terms: is a generation of precursor metabolites and energy
Child terms with annotated genes: respiratory electron transport chain (92); P450-containing electron transport chain (2)
Aspect: biological process
Evidence codes: IBA biological aspect of ancestor; IEA electronic annotation; IMP mutant phenotype; ISO sequence orthology; ISS sequence or structural similarity

Genes annotated directly (8):
- Dhrs2 (dehydrogenase/reductase member 2): involved in, ISO
- Enox2 (ecto-NOX disulfide-thiol exchanger 2): involved in, ISS; IEA; ISO
- Etfdh (electron transferring flavoprotein, dehydrogenase): involved in, IEA; IBA; ISO
- Fdx1 (ferredoxin 1): involved in, IBA
- Fdx2 (ferredoxin 2): involved in, IBA
- Ndor1 (NADPH dependent diflavin oxidoreductase 1): involved in, IEA; ISO
- Por (cytochrome p450 oxidoreductase): involved in, IEA; ISO
- Thap11 (THAP domain containing 11): acts upstream of or within, IMP (occurs in retina; occurs in mitochondrion) PMID:26876175

Genes annotated directly: involved in, IEA (5):
- Ndufs4 (NADH:ubiquinone oxidoreductase core subunit S4)
- Ndufb3 (NADH:ubiquinone oxidoreductase subunit B3)
- Sdha (succinate dehydrogenase complex, subunit A, flavoprotein (Fp))
- Wdr93 (WD repeat domain 93)
- mt-Co2 (cytochrome c oxidase II, mitochondrial)

Further genes annotated to more specific terms (87):
- Aifm1 (apoptosis-inducing factor, mitochondrion-associated 1)
- Aifm2 (apoptosis-inducing factor, mitochondrion-associated 2)
- Bdnf (brain derived neurotrophic factor)
- Bid (BH3 interacting domain death agonist)
- Coq7 (demethyl-Q 7)
- Coq9 (coenzyme Q9)
- Cox4i1 (cytochrome c oxidase subunit 4I1)
- Cox4i2 (cytochrome c oxidase subunit 4I2)
- Cox5a (cytochrome c oxidase subunit 5A)
- Cox5b (cytochrome c oxidase subunit 5B)
- Cox6a1 (cytochrome c oxidase subunit 6A1)
- Cox6a2 (cytochrome c oxidase subunit 6A2)
- Cox7a1 (cytochrome c oxidase subunit 7A1)
- Cox7a2 (cytochrome c oxidase subunit 7A2)
- Cox7a2l (cytochrome c oxidase subunit 7A2 like)
- Cox7b (cytochrome c oxidase subunit 7B)
- Cox7b2 (cytochrome c oxidase subunit 7B2)
- Cox7c (cytochrome c oxidase subunit 7C)
- Cox8a (cytochrome c oxidase subunit 8A)
- Cox8b (cytochrome c oxidase subunit 8B)
- Cox8c (cytochrome c oxidase subunit 8C)
- Cyc1 (cytochrome c-1)
- Cycs (cytochrome c, somatic)
- Cyct (cytochrome c, testis)
- Dguok (deoxyguanosine kinase)
- Dld (dihydrolipoamide dehydrogenase)
- Etfa (electron transferring flavoprotein, alpha polypeptide)
- Etfb (electron transferring flavoprotein, beta polypeptide)
- Gba1 (glucosylceramidase beta 1)
- Immp2l (IMP2 inner mitochondrial membrane peptidase-like (S. cerevisiae))
- Mir451a (microRNA 451a)
- Mir451b (microRNA 451b)
- mt-Co1 (cytochrome c oxidase I, mitochondrial)
- mt-Co3 (cytochrome c oxidase III, mitochondrial)
- mt-Cytb (cytochrome b, mitochondrial)
- mt-Nd1 (NADH dehydrogenase 1, mitochondrial)
- mt-Nd2 (NADH dehydrogenase 2, mitochondrial)
- mt-Nd3 (NADH dehydrogenase 3, mitochondrial)
- mt-Nd4 (NADH dehydrogenase 4, mitochondrial)
- mt-Nd4l (NADH dehydrogenase 4L, mitochondrial)
- mt-Nd5 (NADH dehydrogenase 5, mitochondrial)
- mt-Nd6 (NADH dehydrogenase 6, mitochondrial)
- Mtch2 (mitochondrial carrier 2)
- Mybbp1a (MYB binding protein (P160) 1a)
- Ndufa10 (NADH:ubiquinone oxidoreductase subunit A10)
- Ndufa11 (NADH:ubiquinone oxidoreductase subunit A11)
- Ndufa12 (NADH:ubiquinone oxidoreductase subunit A12)
- Ndufa5 (NADH:ubiquinone oxidoreductase subunit A5)
- Ndufa7 (NADH:ubiquinone oxidoreductase subunit A7)
- Ndufa8 (NADH:ubiquinone oxidoreductase subunit A8)
- Ndufb2 (NADH:ubiquinone oxidoreductase subunit B2)
- Ndufb6 (NADH:ubiquinone oxidoreductase subunit B6)
- Ndufb8 (NADH:ubiquinone oxidoreductase subunit B8)
- Ndufb9 (NADH:ubiquinone oxidoreductase subunit B9)
- Ndufc2 (NADH:ubiquinone oxidoreductase subunit C2)
- Ndufs1 (NADH:ubiquinone oxidoreductase core subunit S1)
- Ndufs2 (NADH:ubiquinone oxidoreductase core subunit S2)
- Ndufs3 (NADH:ubiquinone oxidoreductase core subunit S3)
- Ndufs6 (NADH:ubiquinone oxidoreductase core subunit S6)
- Ndufs7 (NADH:ubiquinone oxidoreductase core subunit S7)
- Ndufs8 (NADH:ubiquinone oxidoreductase core subunit S8)
- Ndufv1 (NADH:ubiquinone oxidoreductase core subunit V1)
- Ndufv2 (NADH:ubiquinone oxidoreductase core subunit V2)
- Ndufv3 (NADH:ubiquinone oxidoreductase core subunit V3)
- Pink1 (PTEN induced putative kinase 1)
- Plec (plectin)
- Pm20d1 (peptidase M20 domain containing 1)
- Ppargc1a (peroxisome proliferative activated receptor, gamma, coactivator 1 alpha)
- Pum2 (pumilio RNA-binding family member 2)
- Sco2 (SCO2 cytochrome c oxidase assembly protein)
- Sdhaf2 (succinate dehydrogenase complex assembly factor 2)
- Sdhb (succinate dehydrogenase complex, subunit B, iron sulfur (Ip))
- Sdhc (succinate dehydrogenase complex, subunit C, integral membrane protein)
- Sdhd (succinate dehydrogenase complex, subunit D, integral membrane protein)
- Slc25a51 (solute carrier family 25, member 51)
- Snca (synuclein, alpha)
- Sod2 (superoxide dismutase 2, mitochondrial)
- Uqcc3 (ubiquinol-cytochrome c reductase complex assembly factor 3)
- Uqcr10 (ubiquinol-cytochrome c reductase, complex III subunit X)
- Uqcr11 (ubiquinol-cytochrome c reductase, complex III subunit XI)
- Uqcrb (ubiquinol-cytochrome c reductase binding protein)
- Uqcrc1 (ubiquinol-cytochrome c reductase core protein 1)
- Uqcrc2 (ubiquinol cytochrome c reductase core protein 2)
- Uqcrfs1 (ubiquinol-cytochrome c reductase, Rieske iron-sulfur polypeptide 1)
- Uqcrh (ubiquinol-cytochrome c reductase hinge protein)
- Uqcrq (ubiquinol-cytochrome c reductase, complex III subunit VII)
- Vps54 (VPS54 GARP complex subunit)
